# Chromosome 15q partial deletion

Organism: Homo sapiens
Source: Enrichr library Rare Diseases AutoRIF ARCHS4 Predictions
Set type: genes associated with a disease
Resource: https://amp.pharm.mssm.edu/geneshot/

Genes (200):
ADGRE1, SYT1, NRXN2, AP3B2, KALRN, TLCD3B, BSN, SLFN12L, MCF2L, PPP2R2B, ZBTB37, C5AR2, WHAMMP3, GRIA2, RP11-455G16.1, KIDINS220, ANKRD44, ZNF793, FAM228B, NUGGC, RP11-307A17.2, GLB1L3, DLG2, GABBR1, NLRP12,
DISP2, CTC-281F24.3, ZNF445, KIF21B, KCNV1, CLVS2, C12orf76, RASGRP4, CADM2, FGF13, OLA1P3, MTURN, ARHGAP26, RILPL2, SYT11, FAM153B, GRIN2B, HECW1, CDS2, SNAP25, RASSF2, ATP6V1B2, NAIP, ATCAY, ADGRE2,
RP3-403A15.5, USP15, CELF2, ZC3H11D, PRKCB, BEND2, KCNA2, CLASP2, HERC1, CACNB4, WTIP, TMEM91, AGO3, MAST1, TRIM73, CLEC7A, SNAP91, SORL1, IL17RA, MPV17L, MAGI2, FRRS1L, ATP1A3, MAPK8IP2, UNC13A,
ZNF365, RPH3A, CCDC169, KCNC2, HTN1, HELB, ANKS1B, TMOD2, CDKL5, MCF2L2, ZBTB8B, CREBRF, B3GAT1, RPAP2, ARHGEF9, TTC7B, ZNF667, LILRA2, PLXNC1, ASPA, TLR8, KIF5A, LILRA6, RBFOX3, KIF3C,
RAB37, AP4S1, SV2B, REL, INKA2, NTRK3, GBP4, RUNDC3A, TMEM130, MAPT, ORAI2, DOCK8, ZNF471, CFLAR, CYRIA, GAS7, MX2, DNAJC6, SCN2A, MYT1L, GPR155, IDS, FCAR, LYN, PLEKHM1P1,
PTPRC, ANK2, GP6, NHSL2, ACOT11, SLC7A14, NSG2, SCD5, KIAA0513, ALPK1, TCF23, AOAH, ZNF382, CYB5R4, CTNNA2, MBD5, CCDC122, LYST, CR1, FRK, CHD5, NFASC, MYCBP2, SVOP, RAB3C,
XKR4, SEC14L5, DLGAP1, ADAMTSL3, RP11-153M7.3, ACSL6, DIRAS2, DNM3, TIGD1, SSH2, APOL4, HPCAL4, SHISA9, GLT1D1, CAMK1D, TBXAS1, RP11-44F14.1, SPATA6L, TMEM154, TMEM212, STXBP1, TECPR2, ELMO1, RTN1, RAB3A,
TET2, HCN1, MEFV, UNC80, STX1B, IRAK3, SLC24A4, INSYN1, RABGAP1L, PADI4, DDX60L, SCN3B, XAF1, PDE1B, RPS6KA5, SYP, GNAO1, FRY, FAM221A, AAK1, NAPB, TCAF2, TRIM22, MAP2, MINDY1
